Organism: Rattus norvegicus
Source: Rat Genome Database disease ontology annotations
Evidence codes: ISO sequence orthology

Genes annotated directly (2):
- Avp (arginine vasopressin): ISO from CTD PMID:112579
- Gigyf1 (GRB10 interacting GYF protein 1): ISO from ClinVar PMID:25741868

Further genes annotated to more specific terms (1):
Avpr2

Disease: inappropriate ADH syndrome
A pituitary gland disease resulting from excessive production of antidiuretic hormone (ADH).
Identifier: DOID:3401
Synonyms: Antidiuretic Hormone, Inappropriate Secretion; Inappropriate Vasopressin Secretion Syndrome; Schwartz Bartter Syndrome; SIADH; syndrome of inappropriate ADH (SIADH) secretion; syndrome of inappropriate antidiuretic hormone secretion
Parent terms: is a syndrome; is a pituitary gland disease; is a Water-Electrolyte Imbalance
Child terms with annotated genes: nephrogenic syndrome of inappropriate antidiuresis (1)
